# SKNMC

Organism: Homo sapiens
Source: Harmonizome dataset CCLE Cell Line Gene Expression Profiles
Set type: cell line
Association: gene-cell line associations by differential expression of gene across cell lines
Measurement: gene expression by microarray

High expression (494):
PTGER3 KCNA2 KASH5 MDFI ALX3 MYOM2 TMEM70 BCL11B GOT1L1 KRT12 PPP1R1A TRMT9B ADRB3 TMEM132B RAX SLC30A5 PHOSPHO1 NKX6-1 JPH1 JAKMIP2 PPP2R2A DCHS1 UMPS UBE2V2 TSHZ3
APCDD1 ARC TRPM4 STAU2 ZSWIM6 LONRF1 HAP1 LRRC4B LRRC4 CCK ZIC5 POP1 ZFHX4 TFAP2B MAFB GALNT17 VIRMA TMEM71 ELOC FCGRT SEMA5B MTERF3 LOC100505710 EPHB3 CRYGS
KRT25 IGF1 PRRX2 DENND2C UBXN8 EGFLAM FAT4 MRO ADGRA2 CCDC8 MAK16 GRIK3 SH3GL3 HECTD4 PCGF3 SEC22A XPO7 PENK CLN8 ASIP CARHSP1 MEIS1 NME4 RCOR1 EWSAT1
R3HCC1 LSAMP LOXHD1 FAM181B KANK3 CYP26B1 GINS4 ALG6 SAG SLC25A30 TEAD2 CACNA1G AMER2 POLR1F HOXD13 TEX15 TRAV5 LSM1 TSPEAR ADRB1 RUVBL1 ASTE1 PAX7 ASAP1-IT1 KDSR
POU3F2 NUDT11 MROH2A TRAV6 GPR17 NPY1R PHF20L1 PLAG1 UBTF CAD BRF2 PDS5B ATP2B3 INTS8 OBI1 IRS2 NPY5R FBN3 PNMA2 TRAV8-6 CBX8 KIF7 ADGRA1 BDP1 PLAC8L1
HS3ST2 OTX2-AS1 TAFA5 LIPI C11orf58 POU4F2 IL11RA UBE3D CACNA1I UBE2W NDST4 ZXDC MYOZ3 MYO10 SNX18 LEPROTL1 FLRT2 DPYSL5 ACACB CIB4 POU6F1 GEMIN5 ELP3 XGY2 MFAP4
PDE1B MRPL42 TNKS LOC100506331 TRAV13-2 GSTM5 TGS1 IGF2BP1 ATP6V1G3 RIDA KMO HMGXB4 ZNF148 PPP2CB CD99P1 KRT27 NSD3 YPEL5 ACAD9 PAPPA DCTN6 SLC17A7 PTOV1 CRIP2 NPW
EFCAB7 SLITRK3 HS3ST4 ZC3H3 MAB21L3 TTLL6 OLFM2 ZKSCAN2 FAM171A2 PALM3 OLFML3 GTF2E2 MARK3 GAS1 EPB41 C7 BHLHE22 EMCN RBM11 LHX9 ABHD6 ZNF7 CHRAC1 WRN LINC02716
SOX18 LOC284600 HOTAIR C3AR1 GPAT4 EIF4EBP1 FNTA XG ADRA1A NKX2-2 ADCY5 ZNF280C PPFIA3 ADRA1D HAPSTR1 DDIAS PTPN5 PRKDC HOXB13 TG CCDC152 SOX6 TSPAN11 SPART PGLYRP2
KCNAB3 LINGO1 LY96 RFC4 TBKBP1 MTDH CACNA1H ALPL ETAA1 WDR89 IGSF21 PLPBP GAREM2 CYP4F22 C6 TNNI3 ASAP1 CHD3 SNRPF PRMT8 POU3F1 TAFA2 CDH23 MMAA CCDC171
ADAT3 FZD1 E2F5 CLSTN2 DNAL4 OSGEPL1 ASB6 KCNN1 SPART-AS1 LOC728024 LBH CALCB GFRA2 SOAT2 GRM2 BAG4 GRP RREB1 OSBPL11 SLC2A13 THAP1 KLHL17 CAPRIN1 SIAH3 NCKAP1L
CPB2 TTI2 NYNRIN HCRTR2 RFTN2 ACTN2 POFUT3 EDNRA NRDC GOLGA7 FZD3 C8orf48 CYP7B1 CHMP7 ARMC1 KCNE3 EFCAB12 ZRANB2 TWIST1 LOC401463 RIOK1 PTH1R CPNE4 NUDT10 GALNT13
SRRT SLC30A3 RNF182 PUF60 NEUROD6 MCM4 CER1 SAMD11 ERF PRAC1 RBM15 POLR3D DHX36 NCBP2 EGF GYG2 PCDHB11 SCRIB ITPRIPL1 SDK1 YTHDF3 LMLN ENY2 SNHG3 GPSM1
EBF3 BTBD17 GCG TRA2B UBA1 SQLE UBE2G2 BCL6 POLR2D PKNOX1 REG1B AP2A2 MORC2 TICRR ZNF346 EZH2 LIN7B WDCP YTHDF2 L3MBTL3 MRPL22 SMYD5 NDUFC1 MRPL17 RDH10
SCNN1G TGIF2 HOXC12 ASH2L PRR5L TGFB3 DNAAF3 DPPA5 DIPK1C TBC1D9 PHF13 EHMT2 ERICH5 ENPEP KRTAP4-3 ESRRB DRD1 SMO QRFPR SPAG11B RMI1 EPHA3 DYNC2H1 CCT7 SRD5A3
TMEM220 OLFM1 HOXD11 SLCO5A1 TRDN L1TD1 IDO1 TAS2R5 KPNA1 PTPN13 MRTO4 LOC284865 EIF4ENIF1 ANP32D DLG2 THAP2 POLE CNKSR2 ERFE RFXAP IFT122 SPEN SYNGR4 RAVER2 CTCFL
PWWP3B PTPRS ADGRL1 SLFN11 STEAP1 AMBN DLX4 EFNB1 ANP32A GAR1 NPTXR SZRD1 ZNF576 LRCH3 TRIM36 CACNB2 NELL2 UBTD2 MAPT PITPNB SNRNP70 IFTAP RNASEH2C ERLIN2 PHF14
DIRC3 LRRC63 ADGRF3 TCP10L TMEM98 DPY19L4 NCAM2 ALK MORC1 DMAC2 KAT6A CBX2 PINX1 ZNF786 LOC100507351 MTMR9 COL16A1 CYYR1 WASF1 POLR3H ADCK5 KPNA5 ZIC2 KALRN SLC5A6
CHCHD7 PLPPR3 MAP2K5 GHRHR AKAP7 AMPD1 MCM2 EPHA4 PPP6R2 COLGALT2 RHBDD3 CENPE FLRT1 MBD4 PTDSS1 KLHL8 NTAQ1 CRABP1 NLGN4X DNAAF11 MRPS28 SMARCAD1 UBE2K SPTBN2 SPIDR
PCDHGA11 STH MIER2 DPYSL2 GPR20 QTRT1 RUNX3 FUZ REEP4 HECA TRIM35 CPSF1 CUX2 OTX2 HOOK1 AP4B1 MCPH1 NAALAD2 ZBTB2

Low expression (213):
ANKRD28 DENND1A TRIM8 SETD9 EIF2AK3 HBG2 HAGH TRIM14 SCRN2 ETFA ANXA7 ARL2BP HERPUD1 CASP9 PTPN18 PPP2R5A TTTY10 ZNF19 THOC7 VPS35 REPIN1 PPIP5K1 SPRR2A PCK2 HSPA6
GPT2 GBE1 TMEM9B ROGDI TSHZ1 ANTKMT GREP1 CIMIP1 MFSD8 SRSF8 PTGR3 IRAK1 SGMS1 TAC3 RAB27A LCOR ZMYND12 LOC400099 SRBD1 TTC12 HYAL4 SNX14 SPRYD7 CGRRF1 LYRM1
ITFG1 DHRS7 GAA LOC100506526 UBXN10 DRC11 UMODL1-AS1 SEC24C HABP2 SH3GLB1 AKTIP LINC01553 PSME1 CCPG1 IFI30 MAP2K3 TTC19 TXLNA NCOA4 MANBA WIPI1 SULT1E1 SLC7A1 MOGAT1 CTSE
POM121L2 FSIP2 RAB5A IRF2 KRT78 COX20 GOT1 KRTAP5-9 PNPO GHITM WWP2 GOT2 SAMD8 FLII CACUL1 MAP3K14 XBP1 HAGHL FAIM STYXL1 ECHS1 TMF1 LHX6 FUCA2 DNAJA2
MPST TGFBR1 EHD4 PGM2 CMTM6 ECI1 NUDT16 BBOX1 TRAF3IP2 TST GHDC PPIB ATP6V0D1 TMEM170A EOGT LONP2 RNF157 LOC100506558 TRBV7-8 LINC00467 CTNNB1 PDXK TPD52L2 GALNT9 SLC30A1
CAMTA2 METRN SUOX NCEH1 TAGLN3 SLC25A13 ENKD1 ATAD1 NXPE1 COMMD7 IFITM10 LOC100506083 GP1BA ERAP1 DBH SPAG1 TAPBPL OSBPL2 BIN2 GADD45A AAGAB CD68 MT2A KRT16 ADGRF4
CATSPER1 MLYCD DMRTA1 HK1 SPTBN5 PRPF18 FXYD5 CYLD LGALS13 NR1D2 GATAD1 ENC1 TARS1 LOC100505664 LRRC8D MICU1 MYL2 FRAT1 ARL6IP5 TMEM61 PGM1 DENND5B SPATA20 HACL1 ASL
TMEM87B AMFR PTPDC1 PDK1 ASB13 OAT FBXL15 TOB1 CCNDBP1 DOCK3 CEP70 LOC100505938 REEP3 STPG1 PARP12 MYADML2 FBXL16 AKR1D1 STN1 TMEM14C DGLUCY NEAT1 MAGEA1 PDPR MAN2A1
RAB17 LOXL3 MORN4 LRRFIP2 SETD6 PCSK7 ZNF600 PLEKHN1 SQOR NME6 GLUD1 LRP10 FAM99B
